Organism: Homo sapiens
Source: GTRD 20.06 (part 13 of 13)
Method: at least one ChIP-seq meta-cluster of the factor in the promoter, -1000 to +100 bp from the transcription start site

Bound genes, continued:
TIA1, TIAF1, TIAL1, TIALD, TIAM1, TIAM1-AS1, TIAM2, TICAM1, TICAM2, TICRR, TIE1, TIFA, TIFAB, TIFAB-AS1, TIGAR, TIGD1, TIGD2, TIGD3, TIGD4, TIGD5, TIGD6, TIGD7, TIGIT, TIMCC, TIMD4,
TIMELESS, TIMM10, TIMM10B, TIMM13, TIMM17A, TIMM17B, TIMM21, TIMM22, TIMM23, TIMM23B, TIMM23B-AGAP6, TIMM29, TIMM44, TIMM50, TIMM8A, TIMM8B, TIMM9, TIMMDC1, TIMP1, TIMP2, TIMP3, TIMP4, TINAG, TINAGL1, TINCR,
TINF2, TIPARP, TIPE1, TIPE2, TIPE3, TIPIN, TIPRL, TIRAP, TIRAP-AS1, TJAP1, TJP1, TJP2, TJP3, TK1, TK2, TKFC, TKT, TKTL1, TKTL2, TLCD1, TLCD2, TLCD3A, TLCD3B, TLCD4, TLCD4-RWDD3,
TLCD5, TLDC2, TLE1, TLE1-DT, TLE2, TLE3, TLE4, TLE5, TLE6, TLK1, TLK2, TLL1, TLL2, TLN1, TLN2, TLN2-AS2, TLNRD1, TLR1, TLR10, TLR2, TLR3, TLR4, TLR5, TLR6, TLR7,
TLR8, TLR9, TLX1, TLX1NB, TLX2, TLX3, TM2D1, TM2D2, TM2D3, TM4SF1, TM4SF1-AS1, TM4SF18, TM4SF18-AS1, TM4SF19, TM4SF19-AS1, TM4SF4, TM4SF5, TM6SF1, TM6SF2, TM7SF2, TM7SF3, TM9SF1, TM9SF2, TM9SF3, TM9SF4,
TMA16, TMA7, TMA7B, TMBIM1, TMBIM4, TMBIM6, TMC1, TMC2, TMC4, TMC5, TMC5-AS1, TMC6, TMC7, TMC8, TMCC1, TMCC1-DT, TMCC2, TMCC3, TMCO1, TMCO2, TMCO4, TMCO5A, TMCO6, TMED1, TMED10,
TMED2, TMED3, TMED4, TMED5, TMED6, TMED7, TMED7-TICAM2, TMED8, TMED9, TMEFF1, TMEFF2, TMEM100, TMEM101, TMEM102, TMEM105, TMEM106A, TMEM106B, TMEM106C, TMEM107, TMEM108, TMEM109, TMEM109-DT, TMEM11, TMEM11-DT, TMEM114,
TMEM115, TMEM116, TMEM117, TMEM119, TMEM120A, TMEM120B, TMEM121, TMEM121B, TMEM123, TMEM123-DT, TMEM125, TMEM126A, TMEM126B, TMEM127, TMEM128, TMEM129, TMEM130, TMEM131, TMEM131L, TMEM132A, TMEM132B, TMEM132C, TMEM132D, TMEM132E, TMEM132E-DT,
TMEM134, TMEM135, TMEM138, TMEM139, TMEM140, TMEM141, TMEM143, TMEM144, TMEM145, TMEM147, TMEM147-AS1, TMEM14A, TMEM14B, TMEM14B-DT, TMEM14C, TMEM150A, TMEM150B, TMEM150C, TMEM151A, TMEM151B, TMEM154, TMEM156, TMEM158, TMEM160, TMEM161A,
TMEM161B, TMEM161B-DT, TMEM163, TMEM164, TMEM165, TMEM167A, TMEM167B, TMEM167B-DT, TMEM168, TMEM169, TMEM17, TMEM170A, TMEM170B, TMEM171, TMEM174, TMEM175, TMEM176A, TMEM177, TMEM178A, TMEM178B, TMEM179, TMEM179B, TMEM18, TMEM18-DT, TMEM181,
TMEM182, TMEM183A, TMEM183AP1, TMEM183AP2, TMEM184A, TMEM184B, TMEM184B-AS1, TMEM184C, TMEM185A, TMEM185B, TMEM186, TMEM187, TMEM190, TMEM191A, TMEM191B, TMEM191C, TMEM192, TMEM196, TMEM198, TMEM198B, TMEM200A, TMEM200B, TMEM200C, TMEM201, TMEM202,
TMEM203, TMEM204, TMEM205, TMEM208, TMEM209, TMEM210, TMEM212, TMEM213, TMEM214, TMEM215, TMEM216, TMEM217, TMEM218, TMEM219, TMEM220, TMEM220-AS1, TMEM221, TMEM222, TMEM223, TMEM225, TMEM225B, TMEM229A, TMEM229B, TMEM230, TMEM231,
TMEM232, TMEM233, TMEM234, TMEM235, TMEM237, TMEM238, TMEM238L, TMEM239, TMEM240, TMEM242, TMEM243, TMEM244, TMEM245, TMEM246-AS1, TMEM248, TMEM25, TMEM250, TMEM252, TMEM253, TMEM254, TMEM255A, TMEM255B, TMEM256, TMEM258, TMEM259,
TMEM26, TMEM26-AS1, TMEM260, TMEM263, TMEM263-DT, TMEM265, TMEM266, TMEM267, TMEM268, TMEM269, TMEM270, TMEM271, TMEM272, TMEM273, TMEM274P, TMEM275, TMEM278, TMEM30A-DT, TMEM30CP, TMEM31, TMEM33, TMEM35A, TMEM35B, TMEM37, TMEM38A,
TMEM38B, TMEM39A, TMEM39B, TMEM40, TMEM41A, TMEM41B, TMEM42, TMEM43, TMEM44, TMEM45A, TMEM45B, TMEM47, TMEM50A, TMEM50B, TMEM51, TMEM51-AS1, TMEM52, TMEM52B, TMEM53, TMEM54, TMEM59, TMEM59L, TMEM60, TMEM61, TMEM62,
TMEM63A, TMEM63B, TMEM63C, TMEM64, TMEM65, TMEM67, TMEM68, TMEM69, TMEM70, TMEM71, TMEM72, TMEM72-AS1, TMEM74, TMEM74B, TMEM78, TMEM79, TMEM80, TMEM81, TMEM82, TMEM86A, TMEM86B, TMEM87A, TMEM87B, TMEM88, TMEM8B,
TMEM9, TMEM91, TMEM92, TMEM94, TMEM95, TMEM97, TMEM97P1, TMEM98, TMEM9B, TMF1, TMIGD3, TMLHE, TMOD1, TMOD2, TMOD3, TMOD4, TMPO, TMPO-AS1, TMPOP2, TMPPE, TMPRSS11E, TMPRSS11F, TMPRSS11GP, TMPRSS12, TMPRSS13,
TMPRSS15, TMPRSS3, TMPRSS4, TMPRSS5, TMPRSS6, TMPRSS7, TMPRSS9, TMSB10, TMSB15A, TMSB15B, TMSB4X, TMSB4XP3, TMSB4XP4, TMT1A, TMT1B, TMTC1, TMTC2, TMTC3, TMTC4, TMUB1, TMUB2, TMX1, TMX2, TMX2-CTNND1, TMX3,
TMX4, TNC, TNF, TNFAIP1, TNFAIP2, TNFAIP3, TNFAIP6, TNFAIP8, TNFRSF10A, TNFRSF10A-DT, TNFRSF10B, TNFRSF10B-AS1, TNFRSF10C, TNFRSF10D, TNFRSF11A, TNFRSF11B, TNFRSF12A, TNFRSF13B, TNFRSF13C, TNFRSF14, TNFRSF17, TNFRSF18, TNFRSF19, TNFRSF1A, TNFRSF1B,
TNFRSF21, TNFRSF25, TNFRSF4, TNFRSF6B, TNFRSF8, TNFRSF9, TNFSF10, TNFSF11, TNFSF12, TNFSF12-TNFSF13, TNFSF13, TNFSF13B, TNFSF14, TNFSF15, TNFSF18, TNFSF4, TNFSF8, TNFSF9, TNIK, TNIP1, TNIP2, TNIP3, TNK1, TNK2, TNKS,
TNKS2, TNKS2-DT, TNMD, TNN, TNNC1, TNNC2, TNNI2, TNNI3, TNNI3K, TNNT1, TNNT2, TNNT3, TNP1, TNPO1, TNPO2, TNPO3, TNPO3P1, TNR, TNRC18, TNRC6A, TNRC6B, TNRC6C, TNRC6C-AS1, TNS1, TNS1-AS1,
TNS2, TNS2-AS1, TNS3, TNS4, TNXB, TOB1, TOB1-AS1, TOB2, TOE1, TOGARAM1, TOGARAM2, TOLLIP, TOLLIP-DT, TOM1, TOM1L1, TOM1L2, TOMM20, TOMM20L, TOMM22, TOMM34, TOMM40, TOMM40L, TOMM40P4, TOMM5, TOMM6,
TOMM6P1, TOMM7, TOMM70, TONSL, TOP1, TOP1MT, TOP2A, TOP2B, TOP3A, TOP3B, TOP6BL, TOPBP1, TOPORS, TOR1A, TOR1AIP1, TOR1AIP2, TOR1B, TOR2A, TOR3A, TOR4A, TOX, TOX-DT, TOX2, TOX3, TOX4,
TP53, TP53AIP1, TP53BP1, TP53BP2, TP53I11, TP53I13, TP53I3, TP53INP1, TP53INP2, TP53RK, TP53TG1, TP53TG3GP, TP53TG5, TP63, TP73, TP73-AS2, TPBG, TPBGL, TPCN1, TPCN2, TPD52, TPD52L1, TPD52L2, TPGS1, TPGS2,
TPH2, TPI1, TPI1P2, TPK1, TPM1, TPM2, TPM3, TPM3P9, TPM4, TPMT, TPO, TPP1, TPP2, TPPP, TPPP2, TPPP3, TPR, TPRA1, TPRG1, TPRG1L, TPRG1LP1, TPRKB, TPRKBP1, TPRN, TPRX1,
TPRX2, TPRXL, TPSD1, TPSG1, TPSP1, TPSP2, TPST1, TPST2, TPT1, TPTE, TPTE2-AS1, TPTEP1, TPX2, TRA2A, TRA2B, TRABD, TRABD-AS1, TRABD2B, TRAC, TRADD, TRAF1, TRAF2, TRAF3, TRAF3IP2, TRAF3IP2-AS1,
TRAF3IP3, TRAF4, TRAF5, TRAF6, TRAF7, TRAFD1, TRAIP, TRAJ1, TRAJ10, TRAJ11, TRAJ12, TRAJ13, TRAJ14, TRAJ17, TRAJ18, TRAJ2, TRAJ20, TRAJ21, TRAJ23, TRAJ25, TRAJ26, TRAJ27, TRAJ28, TRAJ29, TRAJ30,
TRAJ31, TRAJ32, TRAJ33, TRAJ35, TRAJ37, TRAJ38, TRAJ39, TRAJ4, TRAJ40, TRAJ41, TRAJ42, TRAJ44, TRAJ45, TRAJ46, TRAJ47, TRAJ48, TRAJ49, TRAJ5, TRAJ50, TRAJ51, TRAJ52, TRAJ53, TRAJ54, TRAJ55, TRAJ56,
TRAJ57, TRAJ58, TRAJ59, TRAJ6, TRAJ60, TRAJ61, TRAJ7, TRAJ9, TRAK1, TRAK2, TRAM1, TRAM1L1, TRAM2, TRAM2-AS1, TRANK1, TRAP1, TRAPPC1, TRAPPC10, TRAPPC11, TRAPPC12, TRAPPC13, TRAPPC14, TRAPPC2, TRAPPC2B, TRAPPC2L,
TRAPPC3, TRAPPC3L, TRAPPC4, TRAPPC5, TRAPPC6A, TRAPPC6B, TRAPPC8, TRAPPC9, TRARG1, TRAT1, TRAV10, TRAV12-1, TRAV12-2, TRAV13-1, TRAV13-2, TRAV14DV4, TRAV16, TRAV17, TRAV18, TRAV2, TRAV20, TRAV21, TRAV22, TRAV23DV6, TRAV24,
TRAV25, TRAV26-1, TRAV27, TRAV29DV5, TRAV3, TRAV30, TRAV31, TRAV32, TRAV34, TRAV35, TRAV36DV7, TRAV38-1, TRAV39, TRAV40, TRAV41, TRAV5, TRAV6, TRAV8-1, TRAV8-2, TRAV8-3, TRAV8-4, TRAV8-6, TRAV9-2, TRBC1, TRBC2,
TRBD1, TRBJ1-1, TRBJ1-2, TRBJ1-6, TRBJ2-1, TRBJ2-2, TRBJ2-2P, TRBJ2-3, TRBJ2-4, TRBJ2-5, TRBJ2-6, TRBJ2-7, TRBV12-2, TRBV12-3, TRBV12-4, TRBV12-5, TRBV13, TRBV14, TRBV15, TRBV2, TRBV20-1, TRBV20OR9-2, TRBV21OR9-2, TRBV25-1, TRBV27,
TRBV29-1, TRBV30, TRBV4-1, TRBV5-1, TRBV5-3, TRBV5-4, TRBV5-5, TRBV5-6, TRBV5-7, TRBV6-1, TRBV6-3, TRBV6-5, TRBV6-6, TRBV6-7, TRBV6-8, TRBV7-3, TRBV7-4, TRBV7-9, TRBV8-1, TRBV9, TRBVA, TRCG1P, TRCR1, TRD-AS1, TRDD2,
TRDD3, TRDJ1, TRDJ3, TRDMT1, TRDN, TRDV1, TRDV2, TRDV3, TREM1, TREM2, TREML1, TREML2, TREML4, TRERF1, TREX1, TREX2, TRG-AS1, TRGC1, TRGC2, TRGJ1, TRGJP, TRGJP1, TRGJP2, TRGV1, TRGV10,
TRGV11, TRGV2, TRGV3, TRGV4, TRGV5, TRGV5P, TRGV7, TRGV8, TRGV9, TRHDE, TRHR, TRIAP1, TRIB1, TRIB2, TRIB3, TRIDDENT, TRIL, TRIM10, TRIM11, TRIM11-AS1, TRIM13, TRIM14, TRIM15, TRIM16, TRIM16L,
TRIM17, TRIM2, TRIM21, TRIM22, TRIM23, TRIM24, TRIM25, TRIM26, TRIM27, TRIM28, TRIM29, TRIM3, TRIM31, TRIM31-AS1, TRIM32, TRIM33, TRIM34, TRIM35, TRIM36, TRIM37, TRIM38, TRIM39, TRIM4, TRIM40, TRIM41,
TRIM44, TRIM45, TRIM46, TRIM47, TRIM5, TRIM50, TRIM52, TRIM54, TRIM55, TRIM56, TRIM58, TRIM59, TRIM59-IFT80, TRIM6, TRIM6-TRIM34, TRIM62, TRIM63, TRIM65, TRIM67, TRIM67-AS1, TRIM68, TRIM69, TRIM7, TRIM71, TRIM8,
TRIM80P, TRIM9, TRIML1, TRIML2, TRIO, TRIOBP, TRIP10, TRIP11, TRIP12, TRIP13, TRIP4, TRIP6, TRIQK, TRIR, TRIT1, TRMO, TRMT1, TRMT10A, TRMT10B, TRMT10BP1, TRMT10C, TRMT11, TRMT112, TRMT112P8, TRMT13,
TRMT1L, TRMT2A, TRMT2B, TRMT44, TRMT5, TRMT6, TRMT61A, TRMT61B, TRMT9B, TRMU, TRNAU1AP, TRNP1, TRNT1, TRO, TROAP, TRPA1, TRPC1, TRPC2, TRPC3, TRPC4, TRPC4AP, TRPC6, TRPC6P10, TRPC6P3, TRPC6P5,
TRPC6P7, TRPC6P8, TRPC6P9, TRPC7, TRPC7-AS1, TRPM1, TRPM2, TRPM3, TRPM4, TRPM5, TRPM6, TRPM7, TRPM8, TRPS1, TRPT1, TRPV1, TRPV2, TRPV3, TRPV4, TRPV5, TRPV6, TRRAP, TRUB1, TRUB2, TSACC,
TSC1, TSC2, TSC22D1, TSC22D1-AS1, TSC22D2, TSC22D3, TSC22D4, TSEN15, TSEN2, TSEN34, TSEN54, TSFM, TSG101, TSGA10, TSGA10IP, TSGA13, TSHR, TSHZ1, TSHZ2, TSHZ3, TSKU, TSKU-AS1, TSLIG1, TSLIG2, TSLIG3B,
TSLIG3C, TSLP, TSN, TSNARE1, TSNAX, TSNAX-DISC1, TSNAX-DT, TSNAXIP1, TSPAN1, TSPAN10, TSPAN11, TSPAN12, TSPAN13, TSPAN14, TSPAN15, TSPAN16, TSPAN17, TSPAN18, TSPAN19, TSPAN2, TSPAN3, TSPAN31, TSPAN32, TSPAN33, TSPAN4,
TSPAN5, TSPAN6, TSPAN7, TSPAN8, TSPAN9, TSPAN9-IT1, TSPEAR, TSPEAR-AS1, TSPO, TSPO2, TSPOAP1, TSPOAP1-AS1, TSPY26P, TSPYL1, TSPYL2, TSPYL4, TSPYL5, TSR1, TSR2, TSR3, TSSC2, TSSC4, TSSK3, TSSK4, TSSK6,
TST, TSTD1, TSTD2, TSTD3, TTBK1, TTBK2, TTC1, TTC12, TTC12-DT, TTC13, TTC14, TTC14-DT, TTC16, TTC17, TTC19, TTC21A, TTC21B, TTC22, TTC23, TTC23L, TTC23L-AS1, TTC24, TTC27, TTC28, TTC28-AS1,
TTC29, TTC3, TTC31, TTC32, TTC33, TTC34, TTC36-AS1, TTC38, TTC39A, TTC39A-AS1, TTC39B, TTC39C, TTC39C-AS1, TTC39DP, TTC4, TTC41P, TTC5, TTC6, TTC7A, TTC7B, TTC7B-AS1, TTC7B-AS2, TTC8, TTC9, TTC9-DT,
TTC9B, TTC9C, TTF1, TTF2, TTI1, TTI2, TTK, TTL, TTLL1, TTLL10, TTLL10-AS1, TTLL11, TTLL11-IT1, TTLL12, TTLL13, TTLL3, TTLL4, TTLL5, TTLL6, TTLL7, TTLL8, TTLL9, TTN, TTPA, TTPAL,
TTR, TTTY14, TTTY15, TTYH1, TTYH2, TTYH3, TUB, TUB-AS1, TUBA1A, TUBA1B, TUBA1C, TUBA3FP, TUBA4A, TUBA4B, TUBA8, TUBAL3, TUBAP10, TUBAP11, TUBAP14, TUBAP15, TUBB, TUBB1, TUBB2A, TUBB2B, TUBB2BP1,
TUBB3, TUBB4A, TUBB4B, TUBB6, TUBB7P, TUBB8, TUBB8B, TUBB8P1, TUBB8P4, TUBB8P6, TUBB8P7, TUBBP11, TUBD1, TUBE1, TUBG1, TUBG2, TUBGCP2, TUBGCP3, TUBGCP4, TUBGCP5, TUBGCP6, TUFM, TUFT1, TUG1, TULP1,
TULP2, TULP3, TULP4, TUNAR, TUSC1, TUSC2, TUSC3, TUT1, TUT4, TUT7, TVP23A, TVP23B, TVP23C, TVP23C-CDRT4, TVP23CP1, TWF1, TWF2, TWF2-DT, TWIST1, TWIST2, TWNK, TWSG1, TWSG1-DT, TXK, TXLNA,
TXLNB, TXLNG, TXLNGY, TXN, TXN2, TXNDC11, TXNDC12, TXNDC15, TXNDC16, TXNDC17, TXNDC2, TXNDC5, TXNDC8, TXNDC9, TXNDC9P1, TXNIP, TXNL1, TXNL1P1, TXNL4A, TXNL4B, TXNRD1, TXNRD1-AS1, TXNRD2, TXNRD3, TXNRD3NB,
TYK2, TYMP, TYMS, TYRO3, TYROBP, TYRP1, TYSND1, TYW1, TYW1B, TYW2, TYW3, TYW5, TZMP1, U2AF1L4, U2AF2, U2SURP, U2SURP-AS1, U4, U47924.1, U47924.2, U62317.1, U7, U73169.1, U8, U91324.1,
U91328.3, UACA, UAP1, UAP1L1, UBA1, UBA2, UBA3, UBA5, UBA52, UBA6, UBA6-DT, UBA7, UBAC1, UBAC2, UBAC2-AS1, UBALD1, UBALD2, UBAP1, UBAP1L, UBAP2, UBAP2L, UBASH3A, UBASH3B, UBB, UBC,
UBE2A, UBE2B, UBE2C, UBE2D1, UBE2D2, UBE2D3, UBE2D4, UBE2E1, UBE2E2, UBE2E2-DT, UBE2E3, UBE2F, UBE2F-SCLY, UBE2G1, UBE2G2, UBE2H, UBE2I, UBE2I-AS1, UBE2J1, UBE2J2, UBE2K, UBE2L3, UBE2L5, UBE2L6, UBE2M,
UBE2N, UBE2O, UBE2Q1, UBE2Q1-AS1, UBE2Q2, UBE2Q2P1, UBE2Q2P11, UBE2Q2P12, UBE2Q2P13, UBE2Q2P2, UBE2Q2P6, UBE2Q2P7, UBE2Q2P9, UBE2QL1, UBE2R2, UBE2R2-AS1, UBE2S, UBE2T, UBE2U, UBE2V1, UBE2V1P10, UBE2V1P4, UBE2V1P5, UBE2V1P6, UBE2V2,
UBE2W, UBE2Z, UBE3A, UBE3B, UBE3C, UBE3D, UBE4A, UBE4B, UBFD1, UBIAD1, UBL3, UBL4A, UBL5, UBL7, UBL7-DT, UBLCP1, UBN1, UBN2, UBOX5, UBOX5-AS1, UBP1, UBQLN1, UBQLN1-AS1, UBQLN2, UBQLN4,
UBR1, UBR2, UBR3, UBR4, UBR5, UBR7, UBTD1, UBTD2, UBTF, UBTFL2, UBXN1, UBXN10, UBXN10-AS1, UBXN11, UBXN2A, UBXN2B, UBXN4, UBXN6, UBXN7, UBXN7-AS1, UBXN8, UCA1, UCHL1, UCHL1-DT, UCHL3,
UCHL5, UCK1, UCK2, UCKL1, UCMA, UCN, UCN2, UCP1, UCP2, UCP3, UEVLD, UFC1, UFD1, UFD1-AS1, UFL1, UFM1, UFSP1, UFSP2, UGCG, UGDH, UGDH-AS1, UGGT1, UGGT2, UGP2, UGT1A1,
UGT1A6, UGT2A1, UGT2A3, UGT2A3P7, UGT2B11, UGT2B15, UGT2B26P, UGT2B28, UGT2B7, UGT3A1, UGT3A2, UGT8, UHMK1, UHRF1, UHRF2, UICLM, UIMC1, ULBP1, ULBP2, ULBP3, ULK1, ULK2, ULK3, ULK4, ULK4P2,
UMAD1, UMLILO, UMODL1, UMPS, UNC119, UNC119B, UNC13A, UNC13B, UNC13C, UNC13D, UNC45A, UNC50, UNC5A, UNC5B, UNC5B-AS1, UNC5C, UNC5CL, UNC5D, UNC79, UNC80, UNC93B1, UNCX, UNG, UNK, UNKL,
UNKL-AS1, UPB1, UPF1, UPF2, UPF3A, UPF3B, UPK1A, UPK1B, UPK2, UPK3A, UPK3B, UPP1, UPP2, UPRT, UQCC1, UQCC2, UQCC3, UQCC4, UQCC5, UQCC6, UQCR10, UQCR11, UQCRB, UQCRB-AS1, UQCRBP2,
UQCRC1, UQCRC2, UQCRFS1, UQCRFS1-DT, UQCRH, UQCRHL, UQCRQ, URAD, URAHP, URB1, URB2, URGCP, URGCP-MRPS24, URI1, URM1, UROD, UROS, USB1, USE1, USF1, USF2, USF3, USH1C, USH1G, USH2A,
USH2A-AS2, USHBP1, USO1, USP1, USP10, USP11, USP12, USP13, USP14, USP15, USP16, USP17L2, USP17L24, USP18, USP19, USP2, USP2-AS1, USP20, USP21, USP22, USP24, USP25, USP27X, USP27X-DT, USP28,
USP3, USP3-AS1, USP30, USP31, USP32, USP32P1, USP33, USP34, USP34-DT, USP35, USP36, USP37, USP38, USP38-DT, USP39, USP4, USP40, USP41P, USP42, USP43, USP44, USP45, USP46, USP46-DT, USP47,
USP48, USP49, USP5, USP50, USP51, USP53, USP54, USP6, USP6NL, USP6NL-AS1, USP7, USP7-AS1, USP8, USP8P1, USP9X, USPL1, UST, UTF1, UTP11, UTP14A, UTP15, UTP18, UTP20, UTP23, UTP25,
UTP3, UTP4, UTP6, UTRN, UTS2, UTS2B, UTS2R, UTY, UVRAG, UVSSA, UXS1, UXT, UXT-AS1, VAC14, VAC14-AS1, VAMP1, VAMP2, VAMP3, VAMP4, VAMP5, VAMP7, VAMP8, VANGL1, VANGL2, VAPA,
VAPB, VARS1, VARS2, VASH1, VASH2, VASN, VASP, VAT1, VAT1L, Vault, Vault-3, VAV1, VAV2, VAV3, VAV3-AS1, VAX1, VAX2, VBP1, VCAM1, VCAN, VCAN-AS1, VCF1, VCF2, VCL, VCP,
VCPIP1, VCPKMT, VCX2, VDAC1, VDAC1P13, VDAC1P9, VDAC2, VDAC3, VDR, VEGFA, VEGFB, VEGFC, VEGFD, VENTX, VEPH1, VESTAR, VEZF1, VEZT, VGF, VGLL1, VGLL2, VGLL3, VGLL4, VHL, VILL,
VIM, VIM-AS1, VIPAS39, VIPR1, VIPR2, VIRMA, VIRMA-DT, VIT, VKORC1, VKORC1L1, VLDLR, VLDLR-AS1, VMA12, VMA21, VMA22, VMAC, VMP1, VN1R65P, VN1R83P, VN2R10P, VNN1, VNN2, VNN3P, VOPP1, VPREB3,
VPS11, VPS13A, VPS13A-AS1, VPS13B, VPS13B-DT, VPS13C, VPS13D, VPS16, VPS18, VPS25, VPS26A, VPS26B, VPS26BP1, VPS26C, VPS28, VPS29, VPS33A, VPS33B, VPS33B-DT, VPS35, VPS35L, VPS36, VPS37A, VPS37B, VPS37C,
VPS37D, VPS39, VPS41, VPS45, VPS4A, VPS4B, VPS50, VPS51, VPS51P18, VPS52, VPS53, VPS54, VPS72, VPS8, VPS9D1, VPS9D1-AS1, VRK1, VRK2, VRK3, VRTN, VSIG1, VSIG10, VSIG10L, VSIR, VSNL1,
VSTM2A, VSTM2B, VSTM2B-DT, VSTM2L, VSTM4, VSTM5, VSX1, VSX2, VTA1, VTCN1, VTI1A, VTI1B, VTN, VTRNA1-1, VTRNA1-2, VTRNA1-3, VTRNA2-1, VWA1, VWA2, VWA3A, VWA3B, VWA5A, VWA5B1, VWA5B2, VWA7,
VWA8, VWA8-AS1, VWC2, VWC2L, VWCE, VWDE, VWF, VXN, WAC, WAPL, WAPL-DT, WARS1, WARS1P1, WARS2, WARS2-AS1, WARS2P1, WAS, WASF1, WASF2, WASF3, WASH3P, WASH5P, WASHC2A, WASHC2C, WASHC2FP,
WASHC3, WASHC4, WASHC5, WASL, WASL-DT, WBP1, WBP11, WBP2, WBP2NL, WBP4, WDCP, WDFY1, WDFY2, WDFY3, WDFY3-AS2, WDFY4, WDHD1, WDPCP, WDR1, WDR11, WDR11-DT, WDR12, WDR13, WDR17, WDR18,
WDR19, WDR20, WDR24, WDR25, WDR26, WDR27, WDR3, WDR31, WDR33, WDR35, WDR35-DT, WDR36, WDR37, WDR38, WDR4, WDR41, WDR43, WDR44, WDR45, WDR45B, WDR46, WDR47, WDR48, WDR49, WDR5,
WDR53, WDR53P1, WDR54, WDR55, WDR59, WDR5B, WDR5B-DT, WDR6, WDR62, WDR64, WDR7, WDR7-OT1, WDR70, WDR70P1, WDR72, WDR73, WDR74, WDR75, WDR76, WDR77, WDR81, WDR82, WDR83, WDR83OS, WDR86,
WDR86-AS1, WDR87, WDR87BP, WDR89, WDR90, WDR91, WDR93, WDR97, WDSUB1, WDTC1, WEE1, WEE2, WEE2-AS1, WEE2P1, WFDC1, WFDC10A, WFDC11, WFDC13, WFDC2, WFDC21P, WFDC3, WFIKKN1, WFIKKN2, WFS1, WHAMM,
WHAMMP4, WHR1, WHRN, WHSC1L2P, WIF1, WIPF1, WIPF1-AS1, WIPF2, WIPF3, WIPI1, WIPI2, WIZ, WLS, WNK1, WNK2, WNK3, WNK4, WNT1, WNT10A, WNT10B, WNT11, WNT16, WNT2, WNT2B, WNT3,
WNT3A, WNT4, WNT5A, WNT5A-AS1, WNT5B, WNT6, WNT7A, WNT7B, WNT9A, WNT9B, WRAP53, WRAP73, WRN, WRNIP1, WSB1, WSB2, WSCD1, WSCD2, WT1, WT1-AS, WTAP, WTAPP1, WTIP, WWC1, WWC2,
WWC2-AS1, WWC2-AS2, WWC3, WWOX, WWP1, WWP1-AS1, WWP2, WWTR1, WWTR1-AS1, XAB2, XAF1, XBP1, XCL2, XCR1, XDH, XG, XIAP, XIRP1, XIRP2, XIST, XK, XKR4, XKR4-AS1, XKR5, XKR6,
XKR7, XKR8, XKR9, XKRX, XNDC1N, XPA, XPC, XPNPEP1, XPNPEP2, XPNPEP3, XPO1, XPO4, XPO5, XPO6, XPO7, XPOT, XPOTP1, XPR1, XRCC1, XRCC2, XRCC3, XRCC4, XRCC5, XRCC6, XRCC6P2,
XRN1, XRN2, XRRA1, XTBD1, XTBD1P3, XXYLT1, XXYLT1-AS1, XXYLT1-AS2, XYLB, XYLT1, XYLT2, YAE1, YAE1-DT, YAF2, YAP1, YAP1-DT, YARS1, YARS2, YBEY, YBX1, YBX1P4, YBX1P7, YBX2, YBX3, YDJC,
YEATS2, YEATS4, YES1, YIF1A, YIF1B, YIPF1, YIPF2, YIPF3, YIPF4, YIPF5, YIPF6, YIPF7, YJU2, YJU2B, YKT6, YLPM1, YME1L1, YOD1, YPEL1, YPEL2, YPEL3, YPEL3-DT, YPEL4, YPEL5, YRDC,
YTHDC1, YTHDC2, YTHDF1, YTHDF2, YTHDF3, YTHDF3P1, YWHAB, YWHAE, YWHAEP7, YWHAG, YWHAH, YWHAH-AS1, YWHAQ, YWHAQP5, YWHAZ, YY1, YY1AP1, Y_RNA, Z69720.1, Z82214.1, Z82217.1, Z82244.1, Z82244.2, Z83839.2, Z83851.1,
Z92544.2, Z93241.1, Z93930.2, Z93930.3, Z94721.1, Z95114.4, Z95331.1, Z95624.1, Z97192.1, Z97198.1, Z97200.1, Z97205.1, Z97205.2, Z97652.1, Z97653.1, Z98752.4, Z98884.1, Z99572.1, Z99758.1, Z99774.1, Z99943.1, ZACN, ZAN, ZAP70, ZAR1,
ZAR1L, ZBBX, ZBED1, ZBED11, ZBED2, ZBED3, ZBED3-AS1, ZBED4, ZBED5, ZBED5-AS1, ZBED6, ZBED8, ZBED8L, ZBP1, ZBTB1, ZBTB10, ZBTB11, ZBTB11-AS1, ZBTB12, ZBTB14, ZBTB16, ZBTB17, ZBTB18, ZBTB2, ZBTB20,
ZBTB20-AS1, ZBTB20-AS4, ZBTB20-AS5, ZBTB21, ZBTB22, ZBTB24, ZBTB25, ZBTB26, ZBTB3, ZBTB32, ZBTB33, ZBTB34, ZBTB35, ZBTB37, ZBTB38, ZBTB39, ZBTB4, ZBTB40, ZBTB41, ZBTB42, ZBTB43, ZBTB44, ZBTB44-DT, ZBTB45, ZBTB46,
ZBTB47, ZBTB48, ZBTB49, ZBTB5, ZBTB6, ZBTB7A, ZBTB7B, ZBTB7C, ZBTB8A, ZBTB8B, ZBTB9, ZC2HC1A, ZC2HC1C, ZC3H10, ZC3H11A, ZC3H11D, ZC3H12A, ZC3H12B, ZC3H12C, ZC3H12D, ZC3H13, ZC3H14, ZC3H15, ZC3H18, ZC3H3,
ZC3H4, ZC3H6, ZC3H7A, ZC3H7B, ZC3H8, ZC3HAV1, ZC3HAV1L, ZC3HC1, ZC4H2, ZCCHC10, ZCCHC12, ZCCHC13, ZCCHC14, ZCCHC17, ZCCHC18, ZCCHC2, ZCCHC24, ZCCHC4, ZCCHC7, ZCCHC8, ZCCHC9, ZCRB1, ZCWPW1, ZCWPW2, ZDBF2,
ZDHHC1, ZDHHC11, ZDHHC11B, ZDHHC12, ZDHHC13, ZDHHC14, ZDHHC15, ZDHHC16, ZDHHC17, ZDHHC18, ZDHHC19, ZDHHC1P1, ZDHHC2, ZDHHC20, ZDHHC20P1, ZDHHC20P2, ZDHHC21, ZDHHC22, ZDHHC23, ZDHHC24, ZDHHC3, ZDHHC4, ZDHHC4P1, ZDHHC5, ZDHHC6,
ZDHHC7, ZDHHC8, ZDHHC8BP, ZDHHC9, ZEB1, ZEB1-AS1, ZEB2, ZEB2-AS1, ZER1, ZFAND1, ZFAND2A, ZFAND2A-DT, ZFAND2AP2, ZFAND2B, ZFAND3, ZFAND3-DT, ZFAND4, ZFAND5, ZFAND6, ZFAS1, ZFAT, ZFC3H1, ZFHX2, ZFHX3, ZFHX3-AS1,
ZFHX4, ZFHX4-AS1, ZFP1, ZFP14, ZFP2, ZFP28, ZFP28-DT, ZFP3, ZFP3-DT, ZFP30, ZFP36, ZFP36L1, ZFP36L2, ZFP37, ZFP41, ZFP42, ZFP57, ZFP62, ZFP64, ZFP69, ZFP69B, ZFP82, ZFP90, ZFP91, ZFP91P1,
ZFPL1, ZFPM1, ZFPM1-AS1, ZFPM2, ZFR, ZFR2, ZFTA, ZFTRAF1, ZFX, ZFX-AS1, ZFY, ZFYVE1, ZFYVE16, ZFYVE19, ZFYVE21, ZFYVE26, ZFYVE27, ZFYVE28, ZFYVE9, ZFYVE9P1, ZG16, ZG16B, ZGLP1, ZGPAT, ZGRF1,
ZHX1, ZHX1-C8orf76, ZHX2, ZHX3, ZIC1, ZIC2, ZIC3, ZIC4, ZIC5, ZIK1, ZIM2, ZIM2-AS1, ZKSCAN1, ZKSCAN2, ZKSCAN2-DT, ZKSCAN3, ZKSCAN4, ZKSCAN5, ZKSCAN7, ZKSCAN7P1, ZKSCAN8, ZMAT1, ZMAT2, ZMAT3, ZMAT4,
ZMAT5, ZMIZ1, ZMIZ1-AS1, ZMIZ2, ZMPSTE24, ZMYM1, ZMYM2, ZMYM3, ZMYM4, ZMYM5, ZMYM6, ZMYND10, ZMYND11, ZMYND12, ZMYND15, ZMYND19, ZMYND8, ZNF10, ZNF100, ZNF101, ZNF106, ZNF107, ZNF112, ZNF114, ZNF12,
ZNF121, ZNF124, ZNF132, ZNF133, ZNF134, ZNF135, ZNF136, ZNF138, ZNF14, ZNF140, ZNF141, ZNF142, ZNF143, ZNF143-AS1, ZNF146, ZNF148, ZNF154, ZNF155, ZNF16, ZNF160, ZNF165, ZNF169, ZNF17, ZNF174, ZNF175,
ZNF18, ZNF180, ZNF181, ZNF182, ZNF184, ZNF185, ZNF189, ZNF19, ZNF195, ZNF2, ZNF20, ZNF200, ZNF202, ZNF205, ZNF207, ZNF211, ZNF212, ZNF213, ZNF213-AS1, ZNF214, ZNF215, ZNF217, ZNF219, ZNF22, ZNF22-AS1,
ZNF221, ZNF222, ZNF223, ZNF224, ZNF225, ZNF225-AS1, ZNF226, ZNF227, ZNF229, ZNF23, ZNF230, ZNF230-DT, ZNF232, ZNF232-AS1, ZNF233, ZNF234, ZNF235, ZNF236, ZNF236-DT, ZNF239, ZNF24, ZNF248, ZNF25, ZNF25-DT, ZNF250,
ZNF251, ZNF252P, ZNF252P-AS1, ZNF253, ZNF254, ZNF256, ZNF257, ZNF26, ZNF260, ZNF263, ZNF264, ZNF266, ZNF267, ZNF268, ZNF271P, ZNF273, ZNF274, ZNF276, ZNF276-AS1, ZNF277, ZNF28, ZNF280A, ZNF280B, ZNF280C, ZNF280D,
ZNF281, ZNF282, ZNF283, ZNF284, ZNF285, ZNF286A, ZNF286B, ZNF287, ZNF292, ZNF295-AS1, ZNF296, ZNF3, ZNF30, ZNF300, ZNF302, ZNF304, ZNF311, ZNF316, ZNF317, ZNF318, ZNF319, ZNF32, ZNF320, ZNF321P, ZNF322,
ZNF324, ZNF324B, ZNF326, ZNF329, ZNF331, ZNF333, ZNF334, ZNF335, ZNF337, ZNF337-AS1, ZNF33A, ZNF33B, ZNF34, ZNF341, ZNF341-AS1, ZNF343, ZNF345, ZNF346, ZNF347, ZNF35, ZNF350, ZNF354A, ZNF354B, ZNF354C, ZNF358,
ZNF362, ZNF365, ZNF366, ZNF367, ZNF37A, ZNF37BP, ZNF382, ZNF383, ZNF384, ZNF385A, ZNF385B, ZNF385C, ZNF385D, ZNF385D-AS2, ZNF391, ZNF394, ZNF395, ZNF396, ZNF397, ZNF398, ZNF407, ZNF407-AS1, ZNF408, ZNF41, ZNF410,
ZNF414, ZNF415, ZNF416, ZNF417, ZNF418, ZNF419, ZNF420, ZNF423, ZNF425, ZNF426, ZNF426-DT, ZNF428, ZNF429, ZNF43, ZNF430, ZNF431, ZNF432, ZNF433, ZNF433-AS1, ZNF436, ZNF436-AS1, ZNF438, ZNF439, ZNF44, ZNF440,
ZNF441, ZNF442, ZNF443, ZNF444, ZNF445, ZNF446, ZNF449, ZNF45, ZNF451, ZNF460, ZNF460-AS1, ZNF461, ZNF462, ZNF467, ZNF468, ZNF470, ZNF470-DT, ZNF473, ZNF473-AS1, ZNF473CR, ZNF474, ZNF474-AS1, ZNF475, ZNF48, ZNF480,
ZNF483, ZNF484, ZNF485, ZNF486, ZNF487, ZNF488, ZNF490, ZNF491, ZNF492, ZNF493, ZNF496, ZNF497, ZNF500, ZNF501, ZNF502, ZNF503, ZNF503-AS1, ZNF503-AS2, ZNF506, ZNF507, ZNF510, ZNF511, ZNF511-PRAP1, ZNF512, ZNF512B,
ZNF513, ZNF514, ZNF516, ZNF516-AS1, ZNF516-DT, ZNF517, ZNF518A, ZNF518B, ZNF519, ZNF521, ZNF524, ZNF525, ZNF526, ZNF527, ZNF528, ZNF528-AS1, ZNF529, ZNF529-AS1, ZNF530, ZNF532, ZNF536, ZNF540, ZNF541, ZNF542P, ZNF543,
ZNF544, ZNF546, ZNF547, ZNF548, ZNF549, ZNF550, ZNF551, ZNF552, ZNF554, ZNF555, ZNF556, ZNF557, ZNF558, ZNF559, ZNF559-ZNF177, ZNF561, ZNF561-AS1, ZNF562, ZNF563, ZNF564, ZNF565, ZNF566, ZNF566-AS1, ZNF567, ZNF568,
ZNF569, ZNF56P, ZNF57, ZNF570, ZNF571, ZNF571-AS1, ZNF572, ZNF573, ZNF574, ZNF575, ZNF576, ZNF577, ZNF578, ZNF579, ZNF580, ZNF581, ZNF582, ZNF582-DT, ZNF583, ZNF584, ZNF585A, ZNF585B, ZNF586, ZNF587, ZNF587B,
ZNF589, ZNF592, ZNF593, ZNF593OS, ZNF594, ZNF594-DT, ZNF595, ZNF596, ZNF597, ZNF598, ZNF599, ZNF600, ZNF605, ZNF606, ZNF606-AS1, ZNF607, ZNF608, ZNF609, ZNF610, ZNF611, ZNF613, ZNF614, ZNF615, ZNF616, ZNF618,
ZNF619, ZNF620, ZNF621, ZNF622, ZNF623, ZNF624, ZNF625, ZNF626, ZNF627, ZNF628, ZNF629, ZNF630, ZNF638, ZNF639, ZNF641, ZNF644, ZNF646, ZNF649, ZNF649-AS1, ZNF652, ZNF652-AS1, ZNF653, ZNF654, ZNF655, ZNF658,
ZNF66, ZNF660, ZNF662, ZNF664, ZNF665, ZNF667, ZNF667-AS1, ZNF668, ZNF669, ZNF670, ZNF670-ZNF695, ZNF671, ZNF672, ZNF674, ZNF674-AS1, ZNF675, ZNF677, ZNF678, ZNF680, ZNF681, ZNF682, ZNF683, ZNF684, ZNF687, ZNF687-AS1,
ZNF688, ZNF689, ZNF69, ZNF691, ZNF691-DT, ZNF692, ZNF692-DT, ZNF695, ZNF696, ZNF697, ZNF699, ZNF7, ZNF70, ZNF700, ZNF701, ZNF702P, ZNF703, ZNF704, ZNF705A, ZNF706, ZNF708, ZNF709, ZNF71, ZNF710, ZNF710-AS1,
ZNF711, ZNF713, ZNF714, ZNF717, ZNF718, ZNF721, ZNF724, ZNF726, ZNF730, ZNF732, ZNF736, ZNF737, ZNF738, ZNF74, ZNF740, ZNF746, ZNF747, ZNF747-DT, ZNF749, ZNF750, ZNF75A, ZNF75D, ZNF76, ZNF761, ZNF763,
ZNF764, ZNF765, ZNF766, ZNF767P, ZNF768, ZNF77, ZNF770, ZNF771, ZNF772, ZNF773, ZNF774, ZNF775, ZNF775-AS1, ZNF776, ZNF777, ZNF778, ZNF778-DT, ZNF780A, ZNF780B, ZNF781, ZNF782, ZNF783, ZNF784, ZNF785, ZNF786,
ZNF787, ZNF789, ZNF79, ZNF790, ZNF790-AS1, ZNF791, ZNF792, ZNF793, ZNF793-AS1, ZNF799, ZNF8, ZNF8-DT, ZNF8-ERVK3-1, ZNF80, ZNF800, ZNF804A, ZNF804B, ZNF805, ZNF808, ZNF81, ZNF813, ZNF814, ZNF816, ZNF816-ZNF321P, ZNF818P,
ZNF821, ZNF823, ZNF826P, ZNF827, ZNF829, ZNF83, ZNF830, ZNF833P, ZNF835, ZNF836, ZNF837, ZNF839, ZNF84, ZNF84-DT, ZNF841, ZNF843, ZNF844, ZNF845, ZNF85, ZNF850, ZNF850-DT, ZNF852, ZNF853, ZNF860, ZNF862,
ZNF865, ZNF875, ZNF876P, ZNF878, ZNF879, ZNF880, ZNF888, ZNF891, ZNF892, ZNF90, ZNF91, ZNF92, ZNF93, ZNF969P, ZNF98, ZNFX1, ZNG1A, ZNG1E, ZNG1F, ZNHIT1, ZNHIT2, ZNHIT3, ZNHIT6, ZNRD2, ZNRF1,
ZNRF2, ZNRF3, ZNRF3-AS1, ZP1, ZP3, ZPBP, ZPLD1, ZPLD2P, ZPR1, ZRANB2, ZRANB2-DT, ZRANB3, ZRSR2, ZSCAN1, ZSCAN10, ZSCAN12, ZSCAN16, ZSCAN16-AS1, ZSCAN18, ZSCAN2, ZSCAN20, ZSCAN21, ZSCAN22, ZSCAN23, ZSCAN25,
ZSCAN26, ZSCAN29, ZSCAN30, ZSCAN31, ZSCAN32, ZSCAN5A, ZSCAN5A-AS1, ZSCAN5C, ZSCAN9, ZSWIM1, ZSWIM2, ZSWIM3, ZSWIM4, ZSWIM5, ZSWIM6, ZSWIM7, ZSWIM8, ZSWIM9, ZUP1, ZW10, ZWILCH, ZWINT, ZXDA, ZXDB, ZXDC,
ZYG11A, ZYG11B, ZYX, ZZEF1, ZZZ3

Factor: SMARCA4 (SWI/SNF related BAF chromatin remodeling complex subunit ATPase 4)
